Organism: Saccharomyces cerevisiae S288C
Source: Gene Ontology annotations
Aspect: molecular function
Evidence codes: IBA biological aspect of ancestor; IDA direct assay; IMP mutant phenotype

Genes annotated directly (2):
- TRM44: enables, IDA PMID:18025252; IMP PMID:18025252; IBA
- TRM9 (tRNA (carboxymethyluridine(34)-5-O)-methyltransferase): enables, IDA PMID:14645538

Complexes and other annotated entities (1):
- TRM9-TRM112 methyltransferase complex: enables, IDA PMID:20400505

Further genes annotated to more specific terms (1):
- TRM2 (tRNA (uracil(54)-C(5))-methyltransferase)

GO term: tRNA (uridine) methyltransferase activity
Catalysis of the transfer of a methyl group from a donor to a uracil residue in a tRNA molecule.
Identifier: GO:0016300
Synonyms: tRNA (uracil) methyltransferase activity
Parent terms: is a tRNA methyltransferase activity
Child terms with annotated genes: tRNA (uracil(54)-C5)-methyltransferase activity, S-adenosyl methionine-dependent (1); tRNA (5-carboxymethyluridine(34)-5-O)-methyltransferase activity (1); tRNA(Ser) (uridine(44)-2'-O-ribose)-methyltransferase activity (1)
